B-lymphoblastic leukemia/lymphoma
Xenopus laevis, Alliance of Genome Resources disease annotations

A B-cell acute lymphoblastic leukemia that is characterized by the presence of too many B-cell lymphoblasts in the blood and bone marrow.

Identifier: DOID:0080630
Synonyms: acute pre-B-cell leukemia; B-ALL; B-cell leukemia; B-cell leukemias; B-cell lymphocytic leukemia; B-cell lymphocytic leukemias
Parent terms: is a B-cell acute lymphoblastic leukemia; is a B-cell lymphoma
Evidence codes: IEA electronic annotation

Associated genes (64):
- abcg2.L (ATP binding cassette subfamily G member 2 (Junior blood group) L homeolog): implicated via orthology, IEA based on ABCG2 (Hsa)
- abcg2.S (ATP binding cassette subfamily G member 2 (Junior blood group) S homeolog): implicated via orthology, IEA based on ABCG2 (Hsa)
- abl1.L (ABL proto-oncogene 1, non-receptor tyrosine kinase L homeolog): implicated via orthology, IEA based on ABL1 (Hsa)
- abl1.S (ABL proto-oncogene 1, non-receptor tyrosine kinase S homeolog): implicated via orthology, IEA based on ABL1 (Hsa)
- aicda.L (activation-induced cytidine deaminase L homeolog): marker via orthology, IEA based on AICDA (Hsa)
- aicda.S (activation-induced cytidine deaminase S homeolog): marker via orthology, IEA based on AICDA (Hsa)
- akr1c3.L (aldo-keto reductase family 1, member C3 L homeolog): implicated via orthology, IEA based on AKR1C3 (Hsa)
- apoe.L (apolipoprotein E L homeolog): implicated via orthology, IEA based on APOE (Hsa)
- apoe.S (apolipoprotein E S homeolog): implicated via orthology, IEA based on APOE (Hsa)
- bcl11a.L (BCL11A, BAF complex component L homeolog): implicated via orthology, IEA based on BCL11A (Hsa)
- bcl11a.S (BCL11A, BAF complex component S homeolog): implicated via orthology, IEA based on BCL11A (Hsa)
- bcl2.L (B-cell CLL/lymphoma 2 L homeolog): implicated via orthology, IEA based on BCL2 (Hsa)
- bcl2.S (B-cell CLL/lymphoma 2 S homeolog): implicated via orthology, IEA based on BCL2 (Hsa)
- brd2.S (bromodomain containing 2 S homeolog): implicated via orthology, IEA based on BRD2 (Hsa)
- btk.L (Bruton tyrosine kinase L homeolog): implicated via orthology, IEA based on BTK (Hsa)
- cbl.L (Cbl proto-oncogene, E3 ubiquitin protein ligase L homeolog): implicated via orthology, IEA based on CBL (Hsa) | marker via orthology, IEA based on CBL (Hsa)
- cbl.S (Cbl proto-oncogene, E3 ubiquitin protein ligase S homeolog): marker via orthology, IEA based on CBL (Hsa) | implicated via orthology, IEA based on CBL (Hsa)
- ccdc50.L (coiled-coil domain containing 50 L homeolog): implicated via orthology, IEA based on CCDC50 (Hsa)
- ccdc50.S (coiled-coil domain containing 50 S homeolog): implicated via orthology, IEA based on CCDC50 (Hsa)
- cd40.L (CD40 molecule, TNF receptor superfamily member 5 L homeolog): implicated via orthology, IEA based on CD40 (Hsa)
- cd40.S (CD40 molecule, TNF receptor superfamily member 5 S homeolog): implicated via orthology, IEA based on CD40 (Hsa)
- cd40lg.L (CD40 ligand (TNF superfamily, member 5, hyper-IgM syndrome) L homeolog): implicated via orthology, IEA based on CD40LG (Hsa)
- cd40lg.S (CD40 ligand (TNF superfamily, member 5, hyper-IgM syndrome) S homeolog): implicated via orthology, IEA based on CD40LG (Hsa)
- cd79b.L (CD79b molecule L homeolog): marker via orthology, IEA based on CD79B (Hsa)
- cd86.L (T-lymphocyte activation antigen CD86 L homeolog): marker via orthology, IEA based on CD86 (Hsa)
- cd86.S (T-lymphocyte activation antigen CD86 S homeolog): marker via orthology, IEA based on CD86 (Hsa)
- ctla4.L (cytotoxic T-lymphocyte associated protein 4 L homeolog): marker via orthology, IEA based on CTLA4 (Hsa)
- ctla4.S (cytotoxic T-lymphocyte associated protein 4 S homeolog): marker via orthology, IEA based on CTLA4 (Hsa)
- cyp3a5.L (cytochrome P450 family 3 subfamily A member 5 L homeolog): implicated via orthology, IEA based on CYP3A5 (Hsa)
- dkc1.L (dyskeratosis congenita 1, dyskerin L homeolog): marker via orthology, IEA based on DKC1 (Hsa)
- ercc2.L (excision repair cross-complementation group 2 L homeolog): implicated via orthology, IEA based on ERCC2 (Hsa)
- f13a1.L (coagulation factor XIII, A1 polypeptide L homeolog): marker via orthology, IEA based on F13A1 (Hsa)
- f13a1.S (coagulation factor XIII, A1 polypeptide S homeolog): marker via orthology, IEA based on F13A1 (Hsa)
- f3.L (coagulation factor III (thromboplastin, tissue factor) L homeolog): implicated via orthology, IEA based on F3 (Hsa)
- f3.S (coagulation factor III (thromboplastin, tissue factor) S homeolog): implicated via orthology, IEA based on F3 (Hsa)
- fas.S (Fas cell surface death receptor S homeolog): marker via orthology, IEA based on FAS (Hsa)
- flt3.L (fms related tyrosine kinase 3 L homeolog): marker via orthology, IEA based on FLT3 (Hsa)
- flt3.S (fms related tyrosine kinase 3 S homeolog): marker via orthology, IEA based on FLT3 (Hsa)
- gnas.L (GNAS complex locus L homeolog): implicated via orthology, IEA based on GNAS (Hsa)
- gnas.S (GNAS complex locus S homeolog): implicated via orthology, IEA based on GNAS (Hsa)
- ifng.L (interferon gamma L homeolog): implicated via orthology, IEA based on IFNG (Hsa)
- ifng.S (interferon gamma S homeolog): implicated via orthology, IEA based on IFNG (Hsa)
- ikzf1.L (IKAROS family zinc finger 1 L homeolog): implicated via orthology, IEA based on IKZF1 (Hsa)
- ikzf1.S (IKAROS family zinc finger 1 S homeolog): implicated via orthology, IEA based on IKZF1 (Hsa)
- il10.L (interleukin 10 L homeolog): marker via orthology, IEA based on IL10 (Hsa) | implicated via orthology, IEA based on IL10 (Hsa)
- il10.S (interleukin 10 S homeolog): implicated via orthology, IEA based on IL10 (Hsa) | marker via orthology, IEA based on IL10 (Hsa)
- il1b.L (interleukin 1 beta L homeolog): marker via orthology, IEA based on IL1B (Hsa) | implicated via orthology, IEA based on IL1B (Hsa)
- il1b.S (interleukin 1 beta S homeolog): marker via orthology, IEA based on IL1B (Hsa) | implicated via orthology, IEA based on IL1B (Hsa)
- il6.L (interleukin 6 L homeolog): marker via orthology, IEA based on IL6 (Hsa)
- il6.S (interleukin 6 S homeolog): marker via orthology, IEA based on IL6 (Hsa)
- irf4.L (interferon regulatory factor 4 L homeolog): marker via orthology, IEA based on IRF4 (Hsa)
- irf4.S (interferon regulatory factor 4 S homeolog): marker via orthology, IEA based on IRF4 (Hsa)
- ms4a1.L (membrane spanning 4-domains A1 L homeolog): implicated via orthology, IEA based on MS4A1 (Hsa)
- myb.L (MYB proto-oncogene, transcription factor L homeolog): marker via orthology, IEA based on MYB (Hsa)
- myb.S (MYB proto-oncogene, transcription factor S homeolog): marker via orthology, IEA based on MYB (Hsa)
- pecam1.L (platelet and endothelial cell adhesion molecule 1 L homeolog): marker via orthology, IEA based on PECAM1 (Hsa)
- pecam1.S (platelet and endothelial cell adhesion molecule 1 S homeolog): marker via orthology, IEA based on PECAM1 (Hsa)
- tert.L (telomerase reverse transcriptase L homeolog): marker via orthology, IEA based on TERT (Hsa)
- tnf.L (tumor necrosis factor L homeolog): marker via orthology, IEA based on TNF (Hsa)
- tnf.S (tumor necrosis factor S homeolog): marker via orthology, IEA based on TNF (Hsa)
- tp53.L (tumor protein p53 L homeolog): implicated via orthology, IEA based on TP53 (Hsa)
- tp53.S (tumor protein p53 S homeolog): implicated via orthology, IEA based on TP53 (Hsa)
- xrcc1.L (X-ray repair complementing defective repair in Chinese hamster cells 1 L homeolog): implicated via orthology, IEA based on XRCC1 (Hsa)
- xrcc1.S (X-ray repair complementing defective repair in Chinese hamster cells 1 S homeolog): implicated via orthology, IEA based on XRCC1 (Hsa)
